Disproportionate short-trunk short stature
Homo sapiens, DisGeNET, all sources

UMLS: C1846435
Class: Finding

Score 0.1 to 0.3 (19):
- ARSB (arylsulfatase B)
- NKX3-2 (NK3 homeobox 2)
- BGN (biglycan)
- COL2A1 (collagen type II alpha 1 chain)
- FLNB (filamin B)
- GALNS (galactosamine (N-acetyl)-6-sulfatase)
- GLB1 (galactosidase beta 1)
- TRAPPC2 (trafficking protein particle complex subunit 2)
- TBX6 (T-box transcription factor 6)
- TRIP11 (thyroid hormone receptor interactor 11)
- CHST3 (carbohydrate sulfotransferase 3)
- DLL3 (delta like canonical Notch ligand 3)
- SMARCAL1 (SNF2 related chromatin remodeling annealing helicase 1)
- DYM (dymeclin)
- TRPV4 (transient receptor potential cation channel subfamily V member 4)
- XYLT2 (xylosyltransferase 2)
- RAB33B (RAB33B, member RAS oncogene family)
- MESP2 (mesoderm posterior bHLH transcription factor 2)
- BMPER (BMP binding endothelial regulator)
